Transcription factor: SMAD3 (SMAD family member 3)
Species: Homo sapiens
Database: ChEA3 tissue library, liver
Content: genes co-expressed with the factor in samples of this tissue

Co-expressed genes (300):
PIANP, EDIL3, FRMD6, LPAR1, EPHB2, LTBP2, ITGA2, NALF1, PEA15, PARVA, PPM1AP1, TIMP2, PXDN, NTM, PALLD, TRHDE, CLIP3, SYT11, SEPTIN11, TBX2, CORO2B, TPM2, TWSG1, FOXD1, MAP1A,
FOXL1, CHN1, GALNT5, FZD6, CTHRC1, SOCS5, LOXL2, COL12A1, PRSS12, TMEM35A, DDR2, HOXB5, UACA, ALDH1L2, ANO4, RGMB, UCHL1, COL6A1, CAMK1G, MICAL2, PAMR1, BDKRB2, ADAM9, LOXL1, LTBP1,
ADAM19, PCDHGA12, COL1A1, SMIM43, NES, CNTNAP1, GJA3, TAGLN, GLI2, LRRC17, SHC3, KIRREL1, PDE5A, C14orf132, DKK3, PCDHGA11, ABCC1, GPSM1, EFEMP2, COL5A2, RAI14, TRAM2, GPR176, MAP4, TWIST2,
CHRM2, SYNC, GAS6, DZIP1, ZNF469, MDGA1, ANXA5, ARHGEF17, F2R, PCDH18, PCDHGC3, CKAP4, FSTL1, PRDM8, AFAP1, FAP, FMN2, FMN1, SVIL, FZD7, MARCHF4, KITLG, RP11-579D7.8, CACNG7, HRH1,
KCNK2, MTCL3, PCDHGB5, FOXF1, PAPPA, C11orf87, GREM1, CDKN1A, CD44, EMILIN1, CALU, DNAI3, ITGB1, POPDC1, ADGRB2, RTN4, GLT8D2, PRKCA, MAMDC2, TSHZ3, CLIC4, NID2, FAM131B, SIX1, F2RL2,
NAV1, ADGRA2, TRBV5-8, AC008522.1, CDH13, ACTG2, SIX4, FGF2, WLS, SMURF2, SCARF2, AXL, SSC5D, TENM4, ARMCX2, TBX5, LAYN, ARSJ, LRRN4CL, ADAMTS14, APCDD1L, GDF5, CLIP2, RP11-404P21.8, ARMC9,
NACAD, EHD2, TMEM237, PCDHGB7, COL4A2, SACS, SGCB, CAVIN1, SEPTIN2, SGIP1, SYNJ2, MYL9, RP11-598D12.4, CACNA2D1, P3H3, SH3PXD2A, RBMS2, TUBA1A, NFIX, MYLK, SCRN1, JCAD, CEND1, PDLIM4, FGF5,
MYH9, BDKRB1, LGALS1, RP11-989E6.13, INA, PCDHGA4, SHANK1, AK5, FHOD1, ADAMTS12, NLGN2, MMP14, CSDC2, ARHGAP23, AC006987.4, DBN1, TPM4, UBE2Z, PKD2, TMEM158, COL16A1, PCDHGB3, CBARP, CPT1C, PLPPR4,
PALM2AKAP2, BDNF, SYDE1, PIP5K1C, FKBP9, SV2A, FKBP10, SCARA3, FZD2, LAMC1, COL8A1, TRIM62, DNAJC18, RGS20, RPL7AP28, PHLDB1, PCDHGC5, CAPN2, WNT5B, VEGFC, ATP6V0CP3, GPX8, MXRA7, NRP1, EYA4,
TCEAL7, NCS1, ACTN1, CHPF2, INSYN2B, DIRAS1, TP53BP1, WWTR1, SLC20A1, RP11-64K10.1, SH3RF3, SMG6, SPRED3, SKI, TMTC1, NRK, HOXB6, ADAMTSL1, CACNB3, ATP8B2, GNA12, LUZP1, PCDHGA7, FKTN, RBFOX2,
TNC, FN1, RAI1, TRIO, TAGLN3, COL6A3, FAIM2, AL022397.1, CLUHP10, EPB41L2, TNFRSF11B, SNTB2, RP11-178C3.8, LRP1, TRPA1, CCDC136, MMP2, KIAA0408, IFNE, NXPE3, TNFRSF19, NUDT11, DCBLD2, HOXB3, GNG12,
GAL3ST4, MTATP6P16, REEP2, TMEM184B, GLIS1, CSPG4, KCND2, DSEL, HDLBP, MEX3B, ZMAT3, ITGA11, KCTD10, TRPC1, ANKRD52, PLCB4, COL1A2, DCTN1, ZEB1, VIM, MYOF, FJX1, ASPH, SERPINH1, SSH1
